neurotransmitter uptake (GO:0001504)
Homo sapiens, miEAA, GO Annotations indirect mature

microRNAs (223):
hsa-let-7b-5p, hsa-miR-1-3p, hsa-miR-100-5p, hsa-miR-103a-2-5p, hsa-miR-10a-5p, hsa-miR-1185-1-3p, hsa-miR-1185-2-3p, hsa-miR-122-5p, hsa-miR-124-3p, hsa-miR-1249-5p, hsa-miR-1251-3p, hsa-miR-125b-2-3p, hsa-miR-127-3p, hsa-miR-1277-5p, hsa-miR-1281, hsa-miR-1293, hsa-miR-1321, hsa-miR-1324, hsa-miR-136-5p, hsa-miR-142-5p, hsa-miR-149-3p, hsa-miR-15a-5p, hsa-miR-15b-5p, hsa-miR-16-5p, hsa-miR-1825,
hsa-miR-1827, hsa-miR-185-5p, hsa-miR-186-5p, hsa-miR-1910-3p, hsa-miR-1910-5p, hsa-miR-192-3p, hsa-miR-194-3p, hsa-miR-195-5p, hsa-miR-196a-3p, hsa-miR-197-3p, hsa-miR-199a-5p, hsa-miR-199b-5p, hsa-miR-19a-5p, hsa-miR-19b-1-5p, hsa-miR-19b-2-5p, hsa-miR-202-5p, hsa-miR-205-5p, hsa-miR-208a-5p, hsa-miR-208b-5p, hsa-miR-2113, hsa-miR-215-3p, hsa-miR-218-5p, hsa-miR-221-5p, hsa-miR-2467-3p, hsa-miR-2682-5p,
hsa-miR-26b-5p, hsa-miR-27a-5p, hsa-miR-29a-3p, hsa-miR-29b-1-5p, hsa-miR-29b-3p, hsa-miR-29c-3p, hsa-miR-3064-5p, hsa-miR-3065-3p, hsa-miR-30a-5p, hsa-miR-31-3p, hsa-miR-3148, hsa-miR-3150b-3p, hsa-miR-3155a, hsa-miR-3155b, hsa-miR-3157-5p, hsa-miR-3160-5p, hsa-miR-3166, hsa-miR-3187-3p, hsa-miR-320d, hsa-miR-328-5p, hsa-miR-329-5p, hsa-miR-335-3p, hsa-miR-340-5p, hsa-miR-34b-5p, hsa-miR-3612,
hsa-miR-363-5p, hsa-miR-3671, hsa-miR-3679-3p, hsa-miR-3688-3p, hsa-miR-3688-5p, hsa-miR-369-3p, hsa-miR-3714, hsa-miR-374a-5p, hsa-miR-374b-5p, hsa-miR-3925-3p, hsa-miR-411-5p, hsa-miR-424-5p, hsa-miR-4270, hsa-miR-4281, hsa-miR-4306, hsa-miR-4317, hsa-miR-4435, hsa-miR-4441, hsa-miR-4446-5p, hsa-miR-4449, hsa-miR-4450, hsa-miR-4457, hsa-miR-4480, hsa-miR-4481, hsa-miR-4483,
hsa-miR-449c-5p, hsa-miR-4510, hsa-miR-4514, hsa-miR-4517, hsa-miR-4524a-3p, hsa-miR-4524b-3p, hsa-miR-4639-5p, hsa-miR-4644, hsa-miR-4652-3p, hsa-miR-4660, hsa-miR-4667-3p, hsa-miR-4688, hsa-miR-4692, hsa-miR-4693-3p, hsa-miR-4695-5p, hsa-miR-4701-5p, hsa-miR-4714-3p, hsa-miR-4716-5p, hsa-miR-4722-5p, hsa-miR-4726-3p, hsa-miR-4728-5p, hsa-miR-4739, hsa-miR-4743-3p, hsa-miR-4745-5p, hsa-miR-4755-3p,
hsa-miR-4756-5p, hsa-miR-4773, hsa-miR-4776-3p, hsa-miR-4778-3p, hsa-miR-4781-3p, hsa-miR-4784, hsa-miR-4793-5p, hsa-miR-484, hsa-miR-486-3p, hsa-miR-497-5p, hsa-miR-503-3p, hsa-miR-506-5p, hsa-miR-513b-5p, hsa-miR-515-5p, hsa-miR-5192, hsa-miR-519e-5p, hsa-miR-545-3p, hsa-miR-548ac, hsa-miR-548ag, hsa-miR-548ai, hsa-miR-548an, hsa-miR-548as-3p, hsa-miR-548ba, hsa-miR-548bb-3p, hsa-miR-548d-3p,
hsa-miR-548h-3p, hsa-miR-548m, hsa-miR-548s, hsa-miR-548z, hsa-miR-5583-3p, hsa-miR-5590-3p, hsa-miR-5692b, hsa-miR-5692c, hsa-miR-570-3p, hsa-miR-570-5p, hsa-miR-578, hsa-miR-588, hsa-miR-604, hsa-miR-607, hsa-miR-6074, hsa-miR-6077, hsa-miR-6124, hsa-miR-6127, hsa-miR-6129, hsa-miR-6130, hsa-miR-6133, hsa-miR-641, hsa-miR-647, hsa-miR-650, hsa-miR-6501-3p,
hsa-miR-6504-5p, hsa-miR-6511a-5p, hsa-miR-6721-5p, hsa-miR-6728-3p, hsa-miR-6736-3p, hsa-miR-6743-5p, hsa-miR-6745, hsa-miR-6748-5p, hsa-miR-6754-5p, hsa-miR-6756-5p, hsa-miR-6758-5p, hsa-miR-676-3p, hsa-miR-6762-3p, hsa-miR-6766-5p, hsa-miR-6773-3p, hsa-miR-6785-5p, hsa-miR-6795-3p, hsa-miR-6797-5p, hsa-miR-6804-5p, hsa-miR-6808-5p, hsa-miR-6819-3p, hsa-miR-6823-5p, hsa-miR-6826-3p, hsa-miR-6832-3p, hsa-miR-6832-5p,
hsa-miR-6838-5p, hsa-miR-6847-3p, hsa-miR-6856-5p, hsa-miR-6857-5p, hsa-miR-6868-3p, hsa-miR-6875-3p, hsa-miR-6877-3p, hsa-miR-6880-5p, hsa-miR-6883-5p, hsa-miR-6888-3p, hsa-miR-6893-5p, hsa-miR-7-5p, hsa-miR-7106-5p, hsa-miR-765, hsa-miR-766-3p, hsa-miR-7845-5p, hsa-miR-8073, hsa-miR-8076, hsa-miR-877-3p, hsa-miR-889-3p, hsa-miR-892c-5p, hsa-miR-93-5p, hsa-miR-940
